Organism: Rattus norvegicus
Source: miRecords validated targets

Validated targets (1):
- Pum2 (pumilio RNA-binding family member 2): PMID 19197241

microRNA: rno-miR-134
